Organism: Homo sapiens
Source: miEAA, GO Annotations indirect mature

microRNAs (42):
- hsa-miR-6788-5p
- hsa-miR-3689b-3p
- hsa-miR-3929
- hsa-miR-6808-5p
- hsa-miR-142-3p
- hsa-miR-6779-5p
- hsa-miR-1827
- hsa-miR-940
- hsa-miR-665
- hsa-miR-485-5p
- hsa-miR-6514-3p
- hsa-miR-4722-5p
- hsa-miR-7106-5p
- hsa-miR-6883-5p
- hsa-miR-6811-3p
- hsa-miR-6785-5p
- hsa-miR-6884-5p
- hsa-miR-24-3p
- hsa-miR-4284
- hsa-miR-4728-5p
- hsa-miR-564
- hsa-miR-4649-3p
- hsa-miR-3689a-3p
- hsa-miR-6089
- hsa-miR-145-5p
- hsa-miR-30c-1-3p
- hsa-miR-4768-3p
- hsa-miR-30b-3p
- hsa-miR-7160-5p
- hsa-miR-3689c
- hsa-miR-16-5p
- hsa-miR-4478
- hsa-miR-149-3p
- hsa-miR-181b-5p
- hsa-miR-6780a-5p
- hsa-miR-6893-5p
- hsa-miR-887-5p
- hsa-miR-6799-5p
- hsa-miR-30c-2-3p
- hsa-miR-6847-3p
- hsa-miR-214-5p
- hsa-miR-1273h-5p

microRNA set: tRNA metabolic process (GO:0006399)
